terminal branching, open tracheal system (GO:0007430)
Drosophila melanogaster, FlyEnrichr library GO Biological Process 2018

Set type: genes annotated to a Gene Ontology biological process

Genes (24):
aPKC, bnl, bs, btl, CCT3, heca, Hph, Lam, noc, Nsf2, par-6, rhea, Rheb, sty, mTor, TSG101, Vha100-1, Vha13, Vha26, VhaAC39-1, VhaAC39-2, VhaPPA1-1, Zpr1, Zyx
